# EED (embryonic ectoderm development) (part 5 of 6)

Organism: Homo sapiens
Source: GTRD 20.06
Method: at least one ChIP-seq meta-cluster of the factor in the promoter, -1000 to +100 bp from the transcription start site

Bound genes, continued:
MIR4795, MIR485, MIR496, MIR505, MIR5087, MIR5091, MIR5093, MIR5191, MIR5192, MIR5194, MIR5195, MIR532, MIR548AC, MIR548AU, MIR548AW, MIR548AY, MIR548C, MIR548H2, MIR548U, MIR548XHG, MIR550B1, MIR5680, MIR5691, MIR5694, MIR5699,
MIR5700, MIR5708, MIR5787, MIR584, MIR600HG, MIR6068, MIR6075, MIR6076, MIR6080, MIR6083, MIR6089, MIR6090, MIR615, MIR620, MIR624, MIR625, MIR638, MIR641, MIR648, MIR6507, MIR6509, MIR6515, MIR656, MIR659, MIR665,
MIR668, MIR6719, MIR6736, MIR6737, MIR6738, MIR6752, MIR6754, MIR6775, MIR6780A, MIR6781, MIR6788, MIR6790, MIR6795, MIR6802, MIR6813, MIR6814, MIR6819, MIR6821, MIR6833, MIR6853, MIR6867, MIR6871, MIR6876, MIR6877, MIR6881,
MIR6888, MIR6892, MIR7-2, MIR7153, MIR7155, MIR744, MIR759, MIR762HG, MIR770, MIR7854, MIR8059, MIR8061, MIR8077, MIR8083, MIR8089, MIR9-1, MIR9-1HG, MIR9-3HG, MIR924HG, MIR933, MIR99AHG, MIRLET7A1, MIRLET7A1HG, MIRLET7F1, MIRLET7I,
MIS18BP1, MISFA, MISP, MISP3, MITD1, MKI67, MKKS, MKLN1, MKLN1-AS, MKNK2, MKRN1, MKS1, MKX, MLC1, MLEC, MLF1, MLF1-DT, MLF2, MLH1, MLKL, MLLT11, MLLT6, MLNR, MLPH, MLX,
MLXIPL, MLYCD, MME, MMP11, MMP16, MMP17, MMP2, MMP23B, MMP24, MMP25, MMP28, MMP7, MMP9, MMRN1, MMS19, MMS22L, MMUT, MN1, MNAT1, MND1, MNS1, MNT, MNX1, MNX1-AS2, MOAP1,
MOB1B, MOB2, MOB3A, MOB3C, MOB4, MOCS2, MOCS2-DT, MOCS3, MOG, MOGAT3, MOGS, MOK, MON1B, MON2, MORC3, MORF4L1, MORF4L2, MORN1, MORN2, MORN4, MOSPD2, MOSPD3, MOV10, MOV10L1, MPC1,
MPC2, MPDZ, MPG, MPHOSPH10, MPHOSPH10P1, MPHOSPH9, MPI, MPLKIP, MPND, MPP2, MPP3, MPPE1, MPPED1, MPPED2, MPRIP, MPV17, MPZ, MREG, MRFAP1, MRFAP1L2, MRGBP, MRI1, MRM3, MRNIP, MRNIP-DT,
MROCKI, MROH1, MROH2A, MROH2B, MROH5, MROH6, MROH9, MRPL1, MRPL10, MRPL11, MRPL13, MRPL16, MRPL17, MRPL18, MRPL21, MRPL22, MRPL24, MRPL27, MRPL3, MRPL30, MRPL32, MRPL33, MRPL35P2, MRPL36, MRPL37,
MRPL38, MRPL4, MRPL40, MRPL42, MRPL42P6, MRPL43, MRPL44, MRPL45, MRPL46, MRPL47, MRPL48, MRPL49, MRPL52, MRPL53, MRPL54, MRPL55, MRPL57, MRPL57P7, MRPL57P8, MRPL9, MRPS11, MRPS12, MRPS14, MRPS16, MRPS17,
MRPS18A, MRPS18C, MRPS21, MRPS21P8, MRPS22, MRPS23, MRPS24, MRPS25, MRPS27, MRPS28, MRPS30, MRPS30-DT, MRPS31, MRPS31P5, MRPS33, MRPS35, MRPS5, MRPS6, MRPS9-AS2, MRRF, MRTFA, MRTFB, MRTO4, MS4A1, MS4A13,
MS4A14, MS4A15, MS4A5, MS4A6A, MS4A7, MSANTD2, MSANTD2-AS1, MSANTD3, MSC, MSC-AS1, MSGN1, MSH2, MSH2-OT1, MSH5, MSH5-SAPCD1, MSH6, MSI1, MSI2, MSI2-AS1, MSL2, MSL3, MSMP, MSRA, MSRB3, MST1,
MST1R, MSTO1, MSX2, MT-ATP6, MT-ATP8, MT-CO1, MT-CO3, MT-ND1, MT-ND2, MT-ND3, MT-ND5, MT-ND6, MT-RNR1, MT-RNR2, MT-TA, MT-TC, MT-TE, MT-TG, MT-TH, MT-TI, MT-TK, MT-TL1, MT-TL2, MT-TM, MT-TN,
MT-TP, MT-TQ, MT-TS1, MT-TS2, MT-TT, MT-TV, MT-TW, MT-TY, MT1A, MT1E, MT1F, MT1G, MT1H, MT1JP, MT1M, MT1X, MT2A, MTA1, MTA2, MTA3, MTAP, MTARC1, MTARC2, MTBP, MTCL1,
MTCL2, MTCO1P58, MTCO3P12, MTCO3P47, MTDH, MTERF3, MTERF4, MTF1, MTF2, MTFR1, MTFR1L, MTG1, MTG2, MTHFD1, MTHFD1L, MTHFD2, MTHFR, MTHFS, MTHFSD, MTIF2, MTIF3, MTLN, MTMR10, MTMR12, MTMR2,
MTMR4, MTMR7, MTMR9, MTMR9LP, MTNAP1, MTND2P7, MTND2P8, MTND5P1, MTO1, MTR, MTRES1, MTREX, MTRF1L, MTRFR, MTRR, MTSS1, MTURN, MTUS1, MTUS1-DT, MUC1, MUC12, MUC12-AS1, MUC3A, MUC5AC, MUC6,
MUS81, MVB12A, MVD, MVK, MX1, MX2, MXI1, MXRA7, MYB, MYBBP1A, MYBL1, MYBPC1, MYBPC2, MYC, MYCBP2, MYCBPAP, MYCNOS, MYD88, MYDGF, MYEF2, MYEOV, MYG1, MYH11, MYH16, MYH9,
MYH9-DT, MYHAS, MYL12-AS1, MYL12A, MYL12B, MYL3, MYL4, MYL5, MYL6, MYL6B, MYL7, MYLIP, MYLK, MYLK2, MYNN, MYO10, MYO15A, MYO15B, MYO16, MYO18A, MYO18B, MYO19, MYO1A, MYO1B, MYO1C,
MYO1D, MYO1E, MYO1F, MYO1G, MYO1H, MYO3B-AS1, MYO5A, MYO5B, MYO6, MYO7A, MYO9A, MYO9B, MYOCD, MYOCOS, MYOF, MYOM1, MYOM2, MYOZ3, MYPN, MYPOP, MYRF, MYRF-AS1, MYRIP, MZB1, MZF1,
MZT2A, N4BP2, N4BP2L1, NAA15, NAA16, NAA20, NAA25, NAA30, NAA35, NAA38, NAA50, NAA50P2, NAA80, NAAA, NAALAD2, NAB1, NAB2, NABP1, NABP2, NACA2, NADK, NADK2, NADK2-AS1, NADSYN1, NAE1,
NAF1, NAGK, NAGLU, NAGS, NAIF1, NALT1, NAMPT, NANOS3, NANP, NANS, NAP1L1, NAP1L4, NAP1L5, NAP1L5P1, NAPA, NAPEPLD, NAPG, NAPSA, NAPSB, NARF, NARS2, NARS2-AS1, NAT14, NAT16, NAT8,
NAV1, NAV2, NAV3, NAXD, NAXD-AS1, NAXE, NBDY, NBEA, NBEAL1, NBEAL2, NBEAP4, NBN, NBPF1, NBPF11, NBPF15, NBPF17P, NBPF19, NBPF25P, NBPF3, NBPF9, NBR1, NBR2, NCALD, NCAM1, NCAM1-AS2,
NCAM2, NCAPD3, NCAPG, NCAPG2, NCBP2, NCBP2AS2, NCCRP1, NCEH1, NCF2, NCF4, NCK1, NCK1-DT, NCKAP1, NCKAP5L, NCKIPSD, NCOA1, NCOA2, NCOA3, NCOA4, NCOA6, NCOA7, NCOR1, NCOR2, NCR2, NCR3,
NCSTN, NDC80, NDEL1, NDFIP1, NDFIP2, NDFIP2-AS1, NDNF, NDRG1, NDRG2, NDRG4, NDST1, NDST2, NDUFA10, NDUFA12, NDUFA13, NDUFA2, NDUFA3P2, NDUFA5, NDUFA6, NDUFA6-DT, NDUFA7, NDUFAF1, NDUFAF2, NDUFAF3, NDUFAF4,
NDUFAF6, NDUFAF7, NDUFAF8, NDUFB1, NDUFB2, NDUFB2-AS1, NDUFB3, NDUFB4, NDUFB4P12, NDUFB4P2, NDUFB5, NDUFB7, NDUFB8, NDUFB8P2, NDUFB9, NDUFC1, NDUFC2, NDUFC2-KCTD14, NDUFS2, NDUFS3, NDUFS5, NDUFS6, NDUFS7, NDUFV1, NDUFV1-DT,
NDUFV2, NDUFV2-AS1, NDUFV3, NEAT1, NEBL, NECAB2, NECAB3, NECAP2, NECTIN1, NECTIN3, NECTIN4, NEDD1, NEDD4, NEDD4L, NEDD9, NEFM, NEGR1, NEIL1, NEIL2, NEK1, NEK10, NEK2-DT, NEK4, NEK6, NEK7,
NEK8, NEK9, NELFA, NELFCD, NELFE, NELL1, NELL2, NEMF, NEMP1, NENF, NENFP3, NEO1, NES, NET1, NETO2, NEU1, NEU2, NEU4, NEURL1, NEURL4, NEUROG2, NEUROG2-AS1, NEUROG3, NEXMIF, NEXN,
NF1, NF1P5, NF2, NFASC, NFAT5, NFATC1, NFATC2, NFATC2IP, NFATC3, NFATC4, NFE2, NFE2L1, NFE2L1-DT, NFE2L2, NFE2L3, NFE4, NFIA, NFIB, NFIB-AS1, NFIC, NFIL3, NFIX, NFKB1, NFKB2, NFKBIA,
NFKBIB, NFKBID, NFKBIE, NFKBIL1, NFKBIZ, NFS1, NFU1, NFYC, NGB, NGEF, NGFR, NGLY1, NGRN, NHERF1, NHLRC1, NHLRC2, NHLRC3, NHP2, NHSL1, NHSL3, NIBAN1, NIBAN2, NIBAN3, NID1, NID2,
NIF3L1, NIFK, NIM1K, NIN, NINJ1, NINJ2, NINJ2-AS1, NIP7, NIPA1, NIPA2, NIPAL2, NIPBL, NIPSNAP2, NIPSNAP3B, NKAIN4, NKAP, NKAPD1, NKAPL, NKAPP1, NKG7, NKIRAS1, NKTR, NKX2-1, NKX2-3, NKX2-6,
NKX2-8, NKX3-1, NKX3-2, NKX6-1, NKX6-2, NLE1, NLGN1, NLK, NLN, NLRC5, NLRP11, NLRP12, NLRP3, NLRP4, NLRX1, NMD3, NME1, NME1-NME2, NME2, NME6, NME7, NME9, NMNAT3, NMRAL1, NMRK1,
NMUR2, NNAT, NOC2L, NOCT, NOD1, NOD2, NODAL, NOG, NOL10, NOL12, NOL3, NOL4, NOL4L, NOL4L-AS1, NOL7, NOL8, NOLC1, NOM1, NOP16, NOP2, NOP56, NOPCHAP1, NORAD, NOS1AP, NOS2P3,
NOS3, NOSIP, NOTCH1, NOTCH2P1, NOTCH3, NOTCH4, NOTUM, NOX5, NOXA1, NPAS1, NPAS2, NPAS3, NPAT, NPB, NPC1, NPC2, NPDC1, NPEPPS, NPEPPSP1, NPFFR1, NPHP3, NPHP3-ACAD11, NPHP4, NPHS1, NPIPB2,
NPL, NPLOC4, NPM1, NPM2, NPPA, NPPA-AS1, NPR1, NPR3, NPRL3, NPSR1, NPTX1, NPY, NPY1R, NPY5R, NQO2, NQO2-AS1, NR1D2, NR1H2, NR1H3, NR1I2, NR2C2, NR2C2AP, NR2E1, NR2E3, NR2F1,
NR2F1-AS1, NR2F2, NR2F2-AS1, NR2F6, NR3C1, NR3C2, NR4A1, NR4A2, NR4A3, NR5A2, NR6A1, NRAD1, NRBF2, NRBP2, NRDC, NREP, NRG1, NRG2, NRG3, NRG4, NRIP1, NRIP3, NRIP3-DT, NRL, NRM,
NRN1, NRN1L, NRP1, NRP2, NRSN1, NRSN2, NRXN1, NRXN2, NRXN3, NSA2, NSD2, NSD3, NSFL1C, NSG1, NSL1, NSMAF, NSMCE1-DT, NSMCE2, NSMCE3, NSMCE4A, NSMF, NSRP1, NSUN2, NSUN3, NSUN4,
NSUN5, NSUN6, NSUN7, NT5C, NT5C1A, NT5C2, NT5DC3, NT5DC4, NTAN1, NTAN1P2, NTF3, NTHL1, NTM, NTMT1, NTN1, NTN4, NTNG1, NTNG2, NTRK1, NTRK2, NTRK3, NUAK1, NUB1, NUBP1, NUBPL,
NUCB1, NUCB2, NUCLEOLIN, NUDC, NUDCD3, NUDT1, NUDT13, NUDT16-DT, NUDT19, NUDT19P4, NUDT2, NUDT21, NUDT22, NUDT3, NUDT4, NUDT5, NUDT8, NUDT9, NUF2, NUFIP1, NUFIP2, NUGGC, NUMA1, NUMBL, NUP107,
NUP133, NUP153, NUP155, NUP188, NUP205, NUP210, NUP210L, NUP214, NUP37, NUP42, NUP43, NUP85, NUP88, NUP93, NUP93-DT, NUP98, NUPR1, NUPR2, NUSAP1, NUTF2, NUTF2P5, NUTM2B-AS1, NXN, NXNL2, NXPE1,
NXPE3, NXPH1, NXPH3, NXPH4, OARD1, OAS1, OAS3, OASL, OASL2P, OAT, OAZ1, OAZ3, OBSCN, OBSCN-AS1, OBSL1, OCIAD1, OCLN, OCRL, OCSTAMP, ODAD1, ODAD2, ODAD3, ODAD4, ODC1, ODF1,
ODF2, ODF2L, ODR4, OFD1P17, OGA, OGDH, OGDHL, OGFOD2, OGFOD3, OGT, OLFM1, OLFM2, OLFML2A, OLFML2B, OLIG1, ONECUT1, ONECUT3, OPA1, OPA3, OPALIN, OPLAH, OPN1SW, OPN3, OPRM1, OPTN,
OR10AF1P, OR10AH1P, OR13J1, OR1J4, OR1R1, OR2H1, OR4A18P, OR4D11, OR51F4P, OR52R1, OR56A5, OR5M5P, OR7A19P, OR7E14P, OR7E19P, OR7M1P, OR9G3P, ORAI1, ORAI3, ORC2, ORC3, ORC4, ORC5, ORC6, ORMDL1,
ORMDL1P1, ORMDL3, OS9, OSBP2, OSBPL10, OSBPL10-AS1, OSBPL1A, OSBPL3, OSBPL7, OSBPL8, OSBPL9, OSGEP, OSGEPL1, OSGEPL1-AS1, OSGIN1, OSMR, OSR1, OSR2, OST4, OSTC, OSTCP1, OSTF1, OSTM1, OTOP1, OTOP2,
OTP, OTUB1, OTUB2, OTUD1, OTUD4, OTUD5, OTUD7A, OTUD7B, OTULIN, OTULIN-DT, OTX1, OTX2, OVCA2, OVOL1-AS1, OVOL2, OXA1L, OXA1L-DT, OXCT1, OXCT2, OXCT2P1, OXR1, OXSM, OXSR1, OXT, OXTR,
P2RX1, P2RX2, P2RX3, P2RX5, P2RX6, P2RY10, P2RY11, P2RY12, P2RY2, P2RY6, P2RY8, P3H2, P3H2-AS1, P3H3, P3H4, P4HA1, P4HA2, P4HA3, P4HA3-AS1, P4HB, P4HTM, PA2G4, PAAF1, PABIR1, PABIR3,
PABPC1, PACC1, PACS1, PACS2, PACSIN1, PACSIN2, PACSIN3, PADI2, PAF1, PAFAH1B2, PAFAH1B3, PAFAH2, PAG1, PAH, PAIP1, PAIP2, PAK1, PAK4, PAK6-AS1, PALD1, PALS2, PAM, PAM16, PAMR1, PAN2,
PANK1, PANK1-AS1, PANK3, PANK4, PAOX, PAPLN, PAPPA, PAPSS1, PAPSS2, PAQR7, PAQR8, PAQR9, PAQR9-AS1, PARAIL, PARD3, PARD3B, PARD6A, PARD6B, PARGP1, PARK7, PARL, PARN, PARP1, PARP10, PARP14,
PARP16, PARP2, PARP4, PARP6, PARP8, PARP9, PARPBP, PARVA, PARVB, PASK, PATL1, PATL1-DT, PATL2, PATZ1, PAWR, PAWRP1, PAX2, PAX5, PAX6, PAX7, PAX9, PAXBP1, PAXBP1-AS1, PAXIP1, PBK,
PBLD, PBRM1, PBX2, PBX3, PC, PCARE, PCAT19, PCAT7, PCBP1-AS1, PCBP2, PCBP3, PCBP4, PCCA, PCCB, PCDH1, PCDH15, PCDH17, PCDH7, PCDH8, PCDH9, PCDHA11, PCDHB1-AS1, PCDHB2, PCDHB3, PCDHGA10,
PCDHGA8, PCDHGB6, PCDHGB7, PCDHGC3, PCED1A, PCED1B, PCF11, PCGF2, PCGF3, PCGF3-AS1, PCGF5, PCGF6, PCID2, PCIF1, PCLAF, PCM1, PCMT1, PCMTD1, PCNA, PCNT, PCNX1, PCNX2, PCNX3, PCNX4, PCNX4-DT,
PCOLCE, PCOLCE-AS1, PCOLCE2, PCOTH, PCP4, PCSK4, PCSK7, PCTP, PCYOX1, PCYT1A, PDAP1, PDC-AS1, PDCD1, PDCD10, PDCD11, PDCD1LG2, PDCD2L, PDCD2P1, PDCD4, PDCD6, PDCD6IP, PDCD7, PDCL2, PDCL3, PDE1B,
PDE2A, PDE2A-AS1, PDE4A, PDE4B, PDE4C, PDE4D, PDE4D-AS1, PDE4DIPP6, PDE5A, PDE6D, PDE7A, PDE8A, PDE8B, PDE9A, PDF, PDGFA, PDGFB, PDGFD, PDGFRA, PDGFRL, PDHA1, PDHA2, PDIA3, PDIA4, PDK1,
PDK2, PDK3, PDLIM1, PDLIM2, PDLIM3, PDLIM7, PDP1, PDP2, PDPK1, PDSS1, PDXDC1, PDXK, PDZD2, PDZD4, PDZD7, PDZD8, PDZD9, PDZPH1P, PDZRN3, PDZRN4, PEA15, PEAK1, PEAK3, PEAR1, PEBP1,
PEBP4, PECAM1, PECR, PEDS1, PEDS1-UBE2V1, PEF1, PEG10, PELATON, PELI3, PELO-AS1, PELP1, PER1, PER2, PES1, PET117, PEX1, PEX11B, PEX11G, PEX12, PEX13, PEX2, PEX26, PEX3, PEX39, PEX5,
PEX5L, PEX6, PEX7, PFAS, PFDN4, PFDN6, PFKFB2, PFKFB3, PFKFB3-AS1, PFKL, PFKM, PFKP, PFN1, PFN2, PFN4, PGA3, PGA5, PGAM1, PGAM5, PGAP1, PGAP2, PGAP3, PGAP4, PGBD1, PGBD2,
PGBD4, PGBD5, PGCKA1, PGD, PGDP1, PGF, PGGT1B, PGK1, PGLS, PGLS-DT, PGLYRP4, PGM2, PGM3, PGM5P2, PGM5P3-AS1, PGPEP1, PGPEP1L, PGR, PGRMC2, PGS1, PHACTR1, PHACTR3, PHAF1, PHAX, PHB1,
PHB2, PHC1, PHC2, PHC3, PHETA1, PHF1, PHF11, PHF12, PHF13, PHF19, PHF2, PHF20, PHF21A, PHF21B, PHF23, PHF3, PHF8, PHGR1, PHKG2, PHLDA1, PHLDA1-AS1, PHLDA2, PHLDA3, PHLDB1, PHLDB2,
PHOSPHO1, PHOX2A, PHOX2B, PHOX2B-AS1, PHPT1, PHTF1, PHTF2, PHYHD1, PHYHIPL, PHYKPL, PI4KA, PI4KB, PIANP, PIAS1, PIAS2, PIAS3, PIBF1, PICALM, PICART1, PICK1, PICSAR, PIERCE2, PIEZO1, PIGB, PIGBOS1,
PIGC, PIGG, PIGK, PIGL, PIGM, PIGN, PIGO, PIGO-AS1, PIGP, PIGQ, PIGR, PIGS, PIGT, PIGUP1, PIGW, PIGX, PIH1D2, PIK3AP1, PIK3C2B, PIK3CA, PIK3CA-DT, PIK3CD, PIK3CD-AS1, PIK3IP1, PIK3R1,
PIK3R2, PIK3R3, PIK3R5, PIK3R5-DT, PIKFYVE, PILRA, PIMREG, PINLYP, PIP4K2A, PIP4K2B, PIP4K2C, PIP4P1, PIP4P2, PIP5K1A, PIP5K1B, PIP5KL1, PIPOX, PISD, PITHD1, PITPNB, PITPNC1, PITPNM1, PITPNM2, PITRM1, PITX1,
PITX1-AS1, PITX2, PITX3, PIWIL1, PIWIL2, PIWIL4, PIWIL4-AS1, PJA1, PJA2, PJVK, PKD1, PKD1L1, PKD1L2, PKD2, PKD2L2, PKDCC, PKIB, PKIG, PKM, PKN1, PKN3, PKNOX1, PKNOX2, PKNOX2-DT, PKP1,
PKP3, PLA1A, PLA2G15, PLA2G2E, PLA2G4C, PLA2G4D, PLA2G4E-AS1, PLA2G6, PLA2G7, PLAAT1, PLAAT2, PLAAT4, PLAC8, PLAG1, PLAGL1, PLAGL2, PLAT, PLAU, PLAUR, PLB1, PLCB2, PLCD1, PLCD3, PLCE1-AS2, PLCG1,
PLCH1, PLCH2, PLCL1, PLCL2, PLCXD1, PLCXD2, PLD1, PLD2, PLD3, PLD4, PLEC, PLEK, PLEK2, PLEKHA2, PLEKHA6, PLEKHA7, PLEKHA8, PLEKHA8P1, PLEKHB1, PLEKHB2, PLEKHF1, PLEKHG1, PLEKHG2, PLEKHG3, PLEKHG4,
PLEKHG4B, PLEKHG5, PLEKHH1, PLEKHH2, PLEKHJ1, PLEKHM1, PLEKHM1P1, PLEKHM3, PLEKHN1, PLEKHO1, PLGRKT, PLIN4, PLIN5, PLK2, PLK3, PLK5, PLLP, PLOD3, PLPBP, PLPP3, PLPP4, PLPP5, PLPPR1, PLPPR3, PLS1,
PLSCR1, PLSCR2, PLSCR3, PLSCR4, PLTP, PLXDC1, PLXNA2, PLXNC1, PLXND1, PMAIP1, PMEL, PMEPA1, PMFBP1, PML, PMP22, PMPCA, PMS1, PMS2, PMS2CL, PMS2P3, PMS2P4, PMVK, PNISR, PNKD, PNMA2,
PNOC, PNP, PNPLA6, PNPLA7, PNPLA8, PNPT1, PNRC2, PODN, PODNL1, PODXL, POFUT1, POFUT2, POFUT3, POFUT4, POGLUT1, POGLUT2, POGLUT3, POGZ, POLA1, POLA2, POLB, POLD1, POLD2, POLD3, POLD4,
POLDIP3, POLE, POLE2, POLE4, POLG, POLG-DT, POLG2, POLH, POLI, POLK, POLL, POLM, POLN, POLR1B, POLR1C, POLR1E, POLR1HASP, POLR2B, POLR2C, POLR2E, POLR2F, POLR2G, POLR2H, POLR2I, POLR2J2,
POLR2J2-UPK3BL1, POLR2J3-UPK3BL2, POLR2K, POLR2M, POLR3A, POLR3B, POLR3C, POLR3D, POLR3E, POLR3F, POLR3G, POLRMT, POM121, POM121C, POM121L12, POMC, POMGNT1, POMK, POMP, POMT1, POMT2, PON1, PON2, PON3, POP1,
POP4, POP5, POP7, POPDC1, POPDC1-AS1, POPDC3, POR, PORCN, POTEC, POTEH, POU2AF1, POU2AF3, POU2F1, POU2F2, POU3F1, POU3F3, POU4F2, POU4F3, POU5F1, POU6F1, POU6F2, POU6F2-AS1, PPA2, PPAN, PPAN-P2RY11,
PPARD, PPARG, PPARGC1A, PPARGC1B, PPAT, PPCDC, PPDPFL, PPEF1, PPFIA1, PPFIA3, PPFIBP1, PPFIBP2, PPHLN1, PPIA, PPIAP52, PPIB, PPIC, PPIEL, PPIF, PPIH, PPIL1, PPIL2, PPIL3, PPIL4, PPIL6,
PPL, PPM1A, PPM1B, PPM1D, PPM1E, PPM1F, PPM1H, PPM1J, PPM1K, PPM1M, PPME1, PPOX, PPP1CA, PPP1CB, PPP1CC, PPP1R10, PPP1R10P1, PPP1R11, PPP1R12A, PPP1R12A-AS1, PPP1R12C, PPP1R13B, PPP1R13B-DT, PPP1R13L, PPP1R14A,
PPP1R14B, PPP1R14B-AS1, PPP1R14C, PPP1R15A, PPP1R16A, PPP1R16B, PPP1R18, PPP1R1B, PPP1R26, PPP1R27, PPP1R37, PPP1R3B, PPP1R3C, PPP1R3D, PPP1R3E, PPP1R7, PPP1R8, PPP1R9A, PPP2CA, PPP2CB, PPP2R1B, PPP2R2A, PPP2R2B, PPP2R2C, PPP2R2D,
PPP2R3B, PPP2R3C, PPP2R5A, PPP2R5B, PPP2R5C, PPP2R5CP, PPP2R5D, PPP2R5E, PPP3CA, PPP3CA-DT, PPP3CB-AS1, PPP3CC, PPP3R1, PPP4C, PPP4R1, PPP4R2P5, PPP4R3A, PPP4R3B, PPP4R3B-DT, PPP4R4, PPP5C, PPP5D1P, PPP6C, PPP6R1, PPP6R3,
PPRC1, PPT2, PPT2-EGFL8, PPWD1, PRAC1, PRAC2, PRADC1, PRAM1, PRAME, PRAME-AS, PRC1, PRCC, PRCD, PRDM1, PRDM10, PRDM12, PRDM14, PRDM15, PRDM16, PRDM16-DT, PRDM4, PRDM6, PRDM6-AS1, PRDM8, PRDM9,
PRDX1, PRDX2, PRDX6, PREB, PRELID1, PRELID3A, PRELID3BP5, PREX1, PRH1, PRICKLE1, PRICKLE2, PRIMA1, PRIMPOL, PRKAA1, PRKAA2, PRKAB1, PRKAB1-AS1, PRKAB2, PRKAG1, PRKAG2, PRKAG3, PRKAR1A, PRKAR1B, PRKAR1B-AS1, PRKAR1B-AS2,
PRKAR2A, PRKAR2A-AS1, PRKCB, PRKCD, PRKCE, PRKCH, PRKCH-AS1, PRKCI, PRKCQ-AS1, PRKCSH, PRKD1, PRKD2, PRKD3, PRKD3-DT, PRKDC, PRKG2, PRKN, PRKRA, PRKRIP1, PRLH, PRLHR, PRLR, PRMT1, PRMT2, PRMT2IP,
PRMT3, PRMT7, PRMT9, PRO1804, PROC, PROCA1, PROCR, PRODH2, PRODHLP, PROK2, PROM1, PROM2, PRORP, PRORSD1P, PROS1, PROSER1, PROSER2, PROX1, PROX1-AS1, PRP4K, PRPF19, PRPF31, PRPF38A, PRPF39, PRPF39-DT,
PRPF4, PRPF40A, PRPF40B, PRPF6, PRPF8, PRPH, PRPSAP1, PRPSAP2, PRR11, PRR14, PRR15, PRR16, PRR18, PRR19, PRR27, PRR29-AS1, PRR3, PRR35, PRR36, PRR4, PRR5L, PRR7, PRR9, PRRC1, PRRC2A,
PRRC2C, PRRT1, PRRT1B, PRRT2, PRRX2, PRSS12, PRSS22, PRSS23, PRSS3, PRSS3P4, PRSS51, PRSS55, PRSS8, PRTFDC1, PRUNE1, PRUNE2, PRXL2B, PRXL2C, PSAP, PSD, PSD2-AS1, PSD3, PSD4, PSG1, PSG10P,
PSG11, PSG2, PSG4, PSG5, PSG6, PSG7, PSG8, PSG8-AS1, PSIP1, PSMA1, PSMA3, PSMA3-AS1, PSMA6, PSMA6P3, PSMA8, PSMB10, PSMB3, PSMB4, PSMB6, PSMB7, PSMB8, PSMB8-AS1, PSMB9, PSMC1, PSMC2,
PSMC3IP, PSMC3P1, PSMC4, PSMC5, PSMC6, PSMD10, PSMD11, PSMD12, PSMD13, PSMD14, PSMD14-DT, PSMD2, PSMD4, PSMD5, PSMD6, PSMD7, PSMD7-DT, PSMD8P1, PSMD9, PSME2, PSME3, PSMG1, PSMG2, PSMG3, PSMG3-AS1,
PSMG4, PSORS1C1, PSORS1C2, PSPH, PSTK, PSTPIP1, PTBP1, PTBP3, PTCD1, PTCD2P1, PTCD3, PTCH1, PTCH2, PTCHD1, PTDSS1, PTDSS2, PTEN, PTENP1, PTENP1-AS, PTER, PTGDS, PTGER4, PTGES, PTGES3L, PTGES3L-AARSD1,
PTGES3P4, PTGFRN, PTGIR, PTGR1, PTGR2, PTGR3, PTGS2, PTH1R, PTHLH, PTK2, PTK2B, PTK7, PTMA, PTOV1, PTP4A1, PTP4A2, PTP4A3, PTPA, PTPDC1, PTPN1, PTPN11, PTPN12, PTPN13, PTPN14, PTPN18,
PTPN2, PTPN21, PTPN22, PTPN23, PTPN3, PTPN5, PTPN6, PTPN7, PTPN9, PTPRE, PTPRF, PTPRG, PTPRG-AS1, PTPRJ, PTPRM, PTPRN, PTPRS, PTPRT, PTPRT-AS1, PTPRU, PTPRZ1, PTRH2, PTRHD1, PTS, PTTG1IP,
PUM1, PUM2, PURA, PURB, PURG, PUS10, PUS3, PUSL1, PVALB, PVRIG, PVT1, PWP1, PWWP3A, PXDC1, PXDN, PXDNL, PXK, PXMP2, PXMP4, PXN, PXN-AS1, PXT1, PXYLP1, PYCARD, PYCR2,
PYCR3, PYDC1, PYGB, PYGL, PYGO1, PYGO2, PYM1, PYROXD1, PYROXD2, PYURF, PYY, PYY2, QKI, QNG1, QPCT, QPCTL, QRFP, QRFPR, QSER1, QSOX1, QTGAL, QTMAN, QTRT1, R3HCC1, R3HCC1L,
R3HDM2, R3HDM2-DT, R3HDM4, RAB10, RAB11A, RAB11B, RAB11B-AS1, RAB11FIP3, RAB11FIP4, RAB11FIP5, RAB12, RAB13, RAB14, RAB15, RAB18, RAB19, RAB1A, RAB20, RAB21, RAB23, RAB26, RAB27A, RAB27B, RAB2A, RAB2B,
RAB30, RAB30-DT, RAB31, RAB33B, RAB34, RAB35-AS1, RAB36, RAB37, RAB38, RAB39A, RAB3A, RAB3B, RAB3IL1, RAB40B, RAB42, RAB43, RAB4A, RAB4B, RAB5A, RAB5IF, RAB6B, RAB6D, RAB7A, RAB7B, RAB8A,
RAB9A, RABAC1, RABEP1, RABEP2, RABEPK, RABGAP1L, RABGAP1L-AS1, RABGAP1L-DT, RABGEF1, RABGEF1P1, RABGEF1P2, RABGGTA, RABIF, RABL6, RACGAP1, RACK1, RACK1P3, RAD1, RAD17, RAD23A, RAD23B, RAD50, RAD51, RAD51-AS1, RAD51B,
RAD51C, RAD52, RAD9A, RAD9B, RADX, RAET1E, RAET1G, RAF1, RAG1, RAG2, RAI1, RAI14, RALA, RALB, RALBP1, RALBP1P1, RALGAPA1, RALGAPA1P1, RALGAPB, RALGDS, RALGPS1, RALY, RALYL, RAMP2, RANBP1,
RANBP17, RANBP2, RANBP9, RANGAP1, RANGRF, RAP1B, RAP1GAP2, RAP2C, RAP2C-AS1, RAP2CP1, RAPGEF1, RAPGEF3, RAPGEF4-AS1, RAPGEF6, RAPGEFL1, RAPH1, RARA, RARG, RARRES2, RARS1, RARS2, RASA1, RASA2, RASA4, RASAL1,
RASAL2, RASAL2-AS1, RASAL3, RASD2, RASGRF1, RASGRF2, RASGRP1, RASGRP2, RASGRP3, RASGRP4, RASL10B, RASSF1, RASSF10, RASSF2, RASSF3, RASSF3-AS1, RASSF4, RASSF5, RASSF8-AS1, RAVER1, RAX, RB1, RB1-DT, RB1CC1, RBAKDN,
RBBP5, RBBP8-AS1, RBBP9, RBCK1, RBFOX3, RBIS, RBKS, RBL1, RBL2, RBM12B-DT, RBM14, RBM14-RBM4, RBM17, RBM18, RBM20, RBM22, RBM23, RBM24, RBM25, RBM27, RBM27-POU4F3, RBM28, RBM33, RBM34, RBM39,
RBM4, RBM47, RBM47-AS1, RBM48, RBM4B, RBM7, RBM8A, RBMS1, RBMS2, RBMS3, RBMS3-AS3, RBMX2P1, RBP1, RBP2, RBP5, RBPJ, RBPJL, RBPMS, RBPMS-AS1, RBPMS2, RBSN, RC3H1, RC3H1-DT, RC3H2, RCAN1,
RCBTB2, RCC1, RCC1L, RCC2, RCE1, RCL1, RCN1, RCOR1, RCOR3, RDH11, RDH12, RDH13, RDH8, RDX, RECK, RECQL5, REEP1, REEP2, REEP3, REEP5, REL, REL-DT, RELA, RELCH, RELL1,
RELL2, RELN, RELT, REPS1, RER1, RERE, RESF1, REST, RET, RETREG1, RETREG2, RETREG3, REV1, REV3L, REXO1, REXO2, REXO4, REXO5, RF02164, RFC1, RFC2, RFC4, RFESD, RFFL, RFK,
RFKP2, RFKP3, RFKP6, RFNG, RFTN1, RFX1, RFX3, RFX4, RFX5, RFX5-AS1, RFX8, RFXANK, RGL2, RGL4, RGMA, RGMB, RGMB-AS1, RGPD8, RGS1, RGS10, RGS12, RGS14, RGS17, RGS2, RGS20,
RGS22, RGS3, RGS5, RGS6, RGS7BP, RGSL1, RHBDD2, RHBDF1, RHBDF2, RHBDL3, RHBG, RHCG, RHEB, RHEX, RHOA, RHOBTB1, RHOBTB2, RHOBTB3, RHOC, RHOF, RHOG, RHOH, RHOJ, RHOQ, RHOXF1-AS1,
RHPN1-AS1, RHPN2, RIBC1, RIC1, RIC3, RIC3-DT, RIC8A, RIC8B, RICTOR, RIDA, RIF1, RIGI, RILP, RILPL1, RILPL2, RIMBP3, RIMKLB, RIMOC1, RIMS1, RIMS2, RIMS4, RIN1, RIN2, RIN3, RINL,
RINT1, RIOK1, RIPK1, RIPK2, RIPK4, RIPOR1, RIPOR2, RIPOR3-AS1, RIPPLY2, RIT1, RITA1, RLIG1, RLIG1P1, RLIM, RLN2, RMC1, RMDN1, RMDN2, RMDN3, RMI1, RMI2, RMND5B, RMP24, RMST, RN7SKP11,
RN7SKP113, RN7SKP114, RN7SKP115, RN7SKP116, RN7SKP117, RN7SKP118, RN7SKP127, RN7SKP143, RN7SKP152, RN7SKP154, RN7SKP160, RN7SKP161, RN7SKP172, RN7SKP175, RN7SKP186, RN7SKP187, RN7SKP193, RN7SKP204, RN7SKP206, RN7SKP207, RN7SKP209, RN7SKP21, RN7SKP223, RN7SKP231, RN7SKP235,
RN7SKP250, RN7SKP27, RN7SKP293, RN7SKP33, RN7SKP42, RN7SKP54, RN7SKP62, RN7SKP72, RN7SKP73, RN7SKP76, RN7SKP9, RN7SKP94, RN7SKP97, RN7SL1, RN7SL105P, RN7SL117P, RN7SL121P, RN7SL125P, RN7SL177P, RN7SL181P, RN7SL192P, RN7SL2, RN7SL202P, RN7SL215P, RN7SL220P,
RN7SL230P, RN7SL246P, RN7SL259P, RN7SL288P, RN7SL3, RN7SL301P, RN7SL30P, RN7SL32P, RN7SL344P, RN7SL346P, RN7SL351P, RN7SL357P, RN7SL380P, RN7SL387P, RN7SL38P, RN7SL394P, RN7SL402P, RN7SL443P, RN7SL444P, RN7SL448P, RN7SL452P, RN7SL473P, RN7SL477P, RN7SL492P, RN7SL495P,
RN7SL496P, RN7SL497P, RN7SL50P, RN7SL520P, RN7SL521P, RN7SL523P, RN7SL525P, RN7SL535P, RN7SL543P, RN7SL546P, RN7SL552P, RN7SL553P, RN7SL555P, RN7SL592P, RN7SL605P, RN7SL606P, RN7SL615P, RN7SL616P, RN7SL634P, RN7SL635P, RN7SL646P, RN7SL650P, RN7SL653P, RN7SL659P, RN7SL660P,
RN7SL685P, RN7SL692P, RN7SL698P, RN7SL719P, RN7SL726P, RN7SL728P, RN7SL756P, RN7SL76P, RN7SL791P, RN7SL827P, RN7SL82P, RN7SL832P, RN7SL834P, RN7SL862P, RN7SL97P, RNA5SP104, RNA5SP122, RNA5SP146, RNA5SP155, RNA5SP158, RNA5SP174, RNA5SP18, RNA5SP180, RNA5SP181, RNA5SP21,
RNA5SP240, RNA5SP242, RNA5SP243, RNA5SP274, RNA5SP280, RNA5SP283, RNA5SP296, RNA5SP298, RNA5SP301, RNA5SP304, RNA5SP320, RNA5SP334, RNA5SP377, RNA5SP378, RNA5SP388, RNA5SP434, RNA5SP448, RNA5SP488, RNA5SP492, RNA5SP493, RNA5SP530, RNA5SP532, RNA5SP535, RNA5SP60, RNA5SP75,
RNA5SP84, RNA5SP85, RNA5SP90, RNA5SP96, RNASE6, RNASE9, RNASEH1, RNASEH2A, RNASEH2B, RNASEH2C, RNASET2, RND1, RND2, RND3, RNF10, RNF11, RNF115, RNF121, RNF122, RNF123, RNF126, RNF13, RNF130, RNF135, RNF138,
RNF139-DT, RNF14, RNF144B, RNF145, RNF146, RNF150, RNF152, RNF157, RNF157-AS1, RNF166, RNF167, RNF168, RNF181, RNF182, RNF185, RNF187, RNF19A, RNF207, RNF212, RNF213, RNF214, RNF216, RNF217, RNF217-AS1, RNF220,
RNF222, RNF223, RNF224, RNF31, RNF32, RNF32-DT, RNF38, RNF4, RNF40, RNF43, RNF44, RNF6, RNF8, RNFT1, RNFT1-DT, RNFT2, RNGTT, RNLS, RNMT, RNPC3, RNPC3-DT, RNPEP, RNPEPL1, RNU1-104P, RNU1-108P,
RNU1-114P, RNU1-119P, RNU1-123P, RNU1-14P, RNU1-151P, RNU1-153P, RNU1-155P, RNU1-38P, RNU1-47P, RNU1-52P, RNU1-58P, RNU1-5P, RNU1-77P, RNU1-78P, RNU1-94P, RNU11, RNU12, RNU2-17P, RNU2-34P, RNU2-37P, RNU2-63P, RNU2-6P, RNU2-71P, RNU4-2, RNU4-29P,
RNU4-38P, RNU4-40P, RNU4-50P, RNU4-51P, RNU4-64P, RNU4-77P, RNU4-82P, RNU4ATAC11P, RNU5B-1, RNU5B-4P, RNU5F-2P, RNU6-1013P, RNU6-1014P, RNU6-1029P, RNU6-107P, RNU6-1092P, RNU6-112P, RNU6-1158P, RNU6-1191P, RNU6-1216P, RNU6-1231P, RNU6-1234P, RNU6-1261P, RNU6-1262P, RNU6-1306P,
RNU6-148P, RNU6-160P, RNU6-163P, RNU6-189P, RNU6-225P, RNU6-283P, RNU6-285P, RNU6-32P, RNU6-354P, RNU6-390P, RNU6-403P, RNU6-418P, RNU6-430P, RNU6-455P, RNU6-470P, RNU6-500P, RNU6-518P, RNU6-539P, RNU6-541P, RNU6-602P, RNU6-605P, RNU6-610P, RNU6-638P, RNU6-643P, RNU6-7,
RNU6-724P, RNU6-73P, RNU6-765P, RNU6-777P, RNU6-784P, RNU6-797P, RNU6-8, RNU6-821P, RNU6-841P, RNU6-859P, RNU6-878P, RNU6-881P, RNU6-908P, RNU6-92P, RNU6-951P, RNU6ATAC, RNU6ATAC12P, RNU7-105P, RNU7-124P, RNU7-157P, RNU7-161P, RNU7-25P, RNU7-26P, RNU7-27P, RNU7-30P,
RNU7-60P, RNU7-66P, RNU7-79P, RNU7-96P, RNVU1-14, RNVU1-15, RNVU1-19, RNVU1-2, RNVU1-21, RNVU1-22, RNVU1-23, RNVU1-26, RNVU1-27, RNVU1-28, RNVU1-2A, RNVU1-3, RNVU1-34, RNVU1-4, RNVU1-6, RNY1, RNY1P11, RNY3P11, RNY4P25, RO60, ROBO3,
ROBO4, ROCK1, ROCK1P1, ROCK2, ROGDI, ROM1, ROMO1, ROPN1L, ROR1, ROR2, RORA, RORA-AS1, RORB, ROSSALIND, RP1, RPA2, RPA3, RPAIN, RPAP1, RPAP2, RPEL1, RPGR, RPGRIP1, RPGRIP1L, RPH3AL,
RPIA, RPL10, RPL11, RPL12P12, RPL12P36, RPL12P5, RPL12P6, RPL13A, RPL13P5, RPL15, RPL17, RPL17-C18orf32, RPL17P31, RPL17P41, RPL17P44, RPL18P4, RPL19, RPL21, RPL21P12, RPL21P129, RPL21P2, RPL21P5, RPL21P88, RPL21P95, RPL22,
RPL22L1, RPL22P20, RPL23, RPL23AP79, RPL23AP8, RPL23AP92, RPL23AP97, RPL24, RPL26L1, RPL26L1-AS1, RPL26P29, RPL26P3, RPL27, RPL27A, RPL27P1, RPL29, RPL30P12, RPL31, RPL31P2, RPL31P21, RPL31P28, RPL31P4, RPL32, RPL32P22, RPL32P29,
RPL32P3, RPL34P6, RPL35, RPL36, RPL36A, RPL36A-HNRNPH2, RPL36AL, RPL36AP45, RPL36AP46, RPL36AP49, RPL36P10, RPL36P17, RPL36P6, RPL37, RPL37P14, RPL37P17, RPL37P19, RPL37P5, RPL39, RPL3P4, RPL3P8, RPL4, RPL41, RPL4P3, RPL5,
RPL6, RPL7A, RPL7AP5, RPL7AP60, RPL7AP74, RPL7AP82, RPL7L1P2, RPL7P12, RPL7P50, RPL8, RPL9, RPL9P24, RPLP0, RPLP0P2, RPLP1, RPN1, RPP21, RPP25, RPP25L, RPP38, RPP38-DT, RPPH1, RPRD1A, RPRD1B, RPRD2,
RPRML, RPS10, RPS10-NUDT3, RPS10P5, RPS11, RPS11P4, RPS11P5, RPS12, RPS12P12, RPS12P17, RPS12P28, RPS12P29, RPS12P31, RPS12P6, RPS13, RPS13P4, RPS13P6, RPS13P8, RPS15A, RPS15AP11, RPS15AP3, RPS15P2, RPS15P8, RPS16P2, RPS16P8,
RPS17, RPS17P1, RPS17P10, RPS17P15, RPS18, RPS19, RPS19P7, RPS20, RPS24, RPS25, RPS25P7, RPS26, RPS26P21, RPS26P31, RPS26P48, RPS26P59, RPS27, RPS27A, RPS27AP4, RPS27L, RPS28, RPS29, RPS2P3, RPS2P37, RPS3A,
RPS3AP36, RPS3P1, RPS5, RPS5P5, RPS6KA1, RPS6KA2, RPS6KA4, RPS6KA5, RPS6KB1, RPS6KB2, RPS6KC1, RPS6KL1, RPS6P17, RPS7, RPS8P4, RPS9, RPSAP17, RPSAP31, RPSAP64, RPSAP74, RPTOR, RPUSD2, RPUSD3, RPUSD4, RRAD,
RRAGB, RRAGC, RRAS, RRAS2, RREB1, RRM2, RRM2B, RRM2P2, RRP1, RRP12, RRP15, RRP1B, RRP8, RRS1, RRS1-DT, RSAD1, RSAD2, RSBN1, RSBN1L, RSF1, RSKR, RSL1D1, RSL24D1, RSPH1, RSPH14,
RSPH6A, RSPH9, RSPO2, RSPO3, RSPRY1, RSRC1, RSRC2, RSRP1, RSU1, RTBDN, RTBDN-AS1, RTCA, RTEL1-TNFRSF6B, RTF2, RTKN, RTL10, RTL5, RTN1, RTN4, RTN4IP1, RTN4R, RTN4RL1, RTN4RL1-AS1, RTN4RL2, RTP1,
RTP3, RTP4, RTRAF, RTTN, RUBCN, RUBCNL, RUFY1, RUFY3, RUMY1, RUMY2, RUNDC1, RUNDC3A, RUNDC3B, RUNX1T1, RUNX2, RUNX3, RUSC1, RUSC2, RUVBL1-AS1, RUVBL2, RWDD4, RXFP4, RXRB, RXRG, RYR1,
RYR2, RYR3, S100A10, S100A11, S100A12, S100A13, S100A14, S100A16, S100A2, S100A4, S100A5, S100A6, S100A7A, S100A7P1, S100A9, S100PBP, S1PR1, S1PR5, SAA1, SAAL1, SACK1E, SACM1L, SAFB, SAFB2, SAILR,
SALL1, SALL2, SALL3, SAMD10, SAMD11, SAMD12, SAMD13, SAMD14, SAMD3, SAMD4A, SAMD4B, SAMD5, SAMSN1, SAP130, SAP30BP, SAP30BP-AS1, SAPCD1, SAPCD2, SAR1A, SAR1B, SARAF, SARDH, SARM1, SARS1, SARS2
